base-excision repair, AP site formation
Candida albicans SC5314, Gene Ontology annotations

The formation of an AP site, a deoxyribose sugar with a missing base, by DNA glycosylase which recognizes an altered base in DNA and catalyzes its hydrolytic removal. This sugar phosphate is the substrate recognized by the AP endonuclease, which cuts the DNA phosphodiester backbone at the 5' side of the altered site to leave a gap which is subsequently repaired.

Identifier: GO:0006285
Parent terms: is a DNA metabolic process; part of base-excision repair
Child terms with annotated genes: base-excision repair, AP site formation via deaminated base removal (1)
Aspect: biological process
Evidence codes: IBA biological aspect of ancestor; IC inferred by curator; IEA electronic annotation; ISA sequence alignment

Genes annotated directly (5):
- CAALFM_C208420WA (DNA-3-methyladenine glycosylase II): involved in, IBA
- CAALFM_C306530WA (uncharacterized protein): acts upstream of or within, IEA | involved in, IBA
- FPG1 (Fpg1p): acts upstream of or within, IC PMID:19217358
- NTG1 (bifunctional N-glycosylase/AP lyase): acts upstream of or within, ISA PMID:18667577 | involved in, IBA
- OGG1 (8-oxoguanine glycosylase): acts upstream of or within, ISA PMID:18667577 | involved in, IBA

Further genes annotated to more specific terms (1):
CAALFM_C306400CA
